# PMC3250525__F3

Organism: Homo sapiens
Source: Harmonizome dataset PFOCR Pathway Figure Associations 2023
Set type: pathway

Visualization of the quantity of genes differentially regulated by Gamma-tocotrienol (GT3) and Alpha-tocopherol (aTOC) using the KEGG cell cycle pathway (Pathway Figure Optical Character Recognition, )

Genes (17):
- BUB3 (BUB3 mitotic checkpoint protein)
- CDC6 (cell division cycle 6)
- CDC7 (cell division cycle 7)
- CDK2 (cyclin dependent kinase 2)
- E2F1 (E2F transcription factor 1)
- E2F4 (E2F transcription factor 4)
- MDM2 (MDM2 proto-oncogene)
- ORC2 (origin recognition complex subunit 2)
- ORC3 (origin recognition complex subunit 3)
- PCNA (proliferating cell nuclear antigen)
- RAD21 (RAD21 cohesin complex component)
- SKA2 (spindle and kinetochore associated complex subunit 2)
- SKP2 (S-phase kinase associated protein 2)
- SMAD2 (SMAD family member 2)
- SMAD3 (SMAD family member 3)
- SMAD4 (SMAD family member 4)
- SMC3 (structural maintenance of chromosomes 3)

Study: PMC3250525
Link: https://pfocr.wikipathways.org/figures/PMC3250525__F3.html
